GO term: SUMO ligase activity
Species: Mus musculus
Database: Gene Ontology annotations
Description: Catalysis of the transfer of SUMO to a substrate protein via the reaction X-SUMO + S = X + S-SUMO, where X is either an E2 or E3 enzyme, the X-SUMO linkage is a thioester bond, and the S-SUMO linkage is an isopeptide bond between the C-terminal amino acid of SUMO and the epsilon-amino group of lysine residues in the substrate.
Identifier: GO:0061665
Parent terms: is a SUMO transferase activity; is a ubiquitin-like protein ligase activity
Child terms with annotated genes: SUMO-ubiquitin ligase activity (1)
Aspect: molecular function
Evidence codes: IBA biological aspect of ancestor; IDA direct assay; IEA electronic annotation; ISO sequence orthology; ISS sequence or structural similarity; TAS traceable author statement

Genes annotated directly (8):
- Zfp451 (zinc finger protein 451): enables, ISS; IBA; IEA; ISO
- Ranbp2 (RAN binding protein 2): enables, IEA; ISO
- Pias4 (protein inhibitor of activated STAT 4): enables, IDA PMID:19955185; IBA; IEA; ISO
- Pias2 (protein inhibitor of activated STAT 2): enables, ISS (has input Xbp1); IBA; IEA; ISO
- Egr2 (early growth response 2): enables, IDA PMID:21836637
- Pias1 (protein inhibitor of activated STAT 1): enables, IDA PMID:16600910; IDA (part of protein sumoylation; occurs in nucleoplasm) PMID:22539995; ISS; IBA; 2 more
- Cbx4 (chromobox 4): enables, IDA (has input Prdm16; part of protein stabilization; part of negative regulation of proteasomal ubiquitin-dependent protein catabolic process; part of positive regulation of brown fat cell differentiation) PMID:29539416; IBA; IEA; ISO
- Trim28 (tripartite motif-containing 28): enables, TAS; IEA; ISO

Genes annotated directly: enables, IBA (5):
- Zmiz2 (zinc finger, MIZ-type containing 2)
- Pias3 (protein inhibitor of activated STAT 3)
- Zmiz1 (zinc finger, MIZ-type containing 1)
- Mul1 (mitochondrial ubiquitin ligase activator of NFKB 1)
- Nsmce2 (NSE2/MMS21 homolog, SMC5-SMC6 complex SUMO ligase)

Further genes annotated to more specific terms (1):
Trim60
